Organism: Homo sapiens
Source: Enrichr library Virus-Host PPI P-HIPSTer 2020
Set type: human proteins that interact, or are predicted to interact, with a virus or viral protein
Resource: http://phipster.org/

Genes (93):
- MEX3C (mex-3 RNA binding family member C)
- DIAPH1 (diaphanous related formin 1)
- KLHL21 (kelch like family member 21)
- SUMO2 (small ubiquitin like modifier 2)
- ITGA4 (integrin subunit alpha 4)
- SRPK2 (SRSF protein kinase 2)
- ARRB2 (arrestin beta 2)
- KLHL11 (kelch like family member 11)
- KLHL12 (kelch like family member 12)
- KLHL33 (kelch like family member 33)
- B2M (beta-2-microglobulin)
- KLHL42 (kelch like family member 42)
- ENC1 (ectodermal-neural cortex 1)
- EGFR (epidermal growth factor receptor)
- FASLG (Fas ligand)
- LILRB2 (leukocyte immunoglobulin like receptor B2)
- KLHL10 (kelch like family member 10)
- PDE4D (phosphodiesterase 4D)
- FBXO11 (F-box protein 11)
- MSN (moesin)
- YWHAQ (tyrosine 3-monooxygenase/tryptophan 5-monooxygenase activation protein theta)
- UBC (ubiquitin C)
- KLHL6 (kelch like family member 6)
- HLA-DMA (major histocompatibility complex, class II, DM alpha)
- KLHL32 (kelch like family member 32)
- KLHL14 (kelch like family member 14)
- GAN (gigaxonin)
- KLHL3 (kelch like family member 3)
- YWHAH (tyrosine 3-monooxygenase/tryptophan 5-monooxygenase activation protein eta)
- KLHL13 (kelch like family member 13)
- KLHL31 (kelch like family member 31)
- KLHL22 (kelch like family member 22)
- SFN (stratifin)
- KLHL2 (kelch like family member 2)
- FN1 (fibronectin 1)
- KLHL26 (kelch like family member 26)
- KBTBD2 (kelch repeat and BTB domain containing 2)
- GRB2 (growth factor receptor bound protein 2)
- SUMO1 (small ubiquitin like modifier 1)
- WASF1 (WASP family member 1)
- RABEPK (Rab9 effector protein with kelch motifs)
- KLHDC1 (kelch domain containing 1)
- CD8A (CD8 subunit alpha)
- MEGF8 (multiple EGF like domains 8)
- ARHGEF11 (Rho guanine nucleotide exchange factor 11)
- ARHGEF4 (Rho guanine nucleotide exchange factor 4)
- KLHL18 (kelch like family member 18)
- IVNS1ABP (influenza virus NS1A binding protein)
- KEAP1 (kelch like ECH associated protein 1)
- EVL (Enah/Vasp-like)
- KLHL25 (kelch like family member 25)
- KLHL17 (kelch like family member 17)
- YWHAG (tyrosine 3-monooxygenase/tryptophan 5-monooxygenase activation protein gamma)
- KLHL29 (kelch like family member 29)
- KLHL8 (kelch like family member 8)
- STAT3 (signal transducer and activator of transcription 3)
- KLHL20 (kelch like family member 20)
- KLHL15 (kelch like family member 15)
- CCIN (calicin)
- HCFC1 (host cell factor C1)
- KLHDC8B (kelch domain containing 8B)
- DAAM1 (dishevelled associated activator of morphogenesis 1)
- KLHDC8A (kelch domain containing 8A)
- FMNL1 (formin like 1)
- KLHL24 (kelch like family member 24)
- KLHL7 (kelch like family member 7)
- YWHAE (tyrosine 3-monooxygenase/tryptophan 5-monooxygenase activation protein epsilon)
- KLHL27 (kelch like family member 27)
- ENO1 (enolase 1)
- PFAS (phosphoribosylformylglycinamidine synthase)
- KLHL9 (kelch like family member 9)
- VARS1 (valyl-tRNA synthetase 1)
- VCAM1 (vascular cell adhesion molecule 1)
- YLPM1 (YLP motif containing 1)
- KLHL5 (kelch like family member 5)
- KLHL38 (kelch like family member 38)
- KLHL40 (kelch like family member 40)
- SQSTM1 (sequestosome 1)
- DTX3 (deltex E3 ubiquitin ligase 3)
- KLHL4 (kelch like family member 4)
- HSPA5 (heat shock protein family A (Hsp70) member 5)
- STAT1 (signal transducer and activator of transcription 1)
- BAG3 (BAG cochaperone 3)
- KLHL36 (kelch like family member 36)
- YWHAZ (tyrosine 3-monooxygenase/tryptophan 5-monooxygenase activation protein zeta)
- ENAH (ENAH actin regulator)
- YWHAB (tyrosine 3-monooxygenase/tryptophan 5-monooxygenase activation protein beta)
- ELAVL1 (ELAV like RNA binding protein 1)
- EP300 (EP300 lysine acetyltransferase)
- KLHL35 (kelch like family member 35)
- EZR (ezrin)
- UBD (ubiquitin like modifier D)
- SRC (SRC proto-oncogene, non-receptor tyrosine kinase)

Gene list: Horsepox virus HSPV187 (kelch-like protein; Provisional)
